Organism: Homo sapiens
Source: Alliance of Genome Resources disease annotations
Evidence codes: IEA electronic annotation

Associated genes (1):
- HDAC2 (histone deacetylase 2): implicated via orthology, IEA based on Hdac2 (Rno)

Disease: Peyronie's disease
A condition characterized by hardening of the PENIS due to the formation of fibrous plaques on the dorsolateral aspect of the PENIS, usually involving the membrane (tunica albuginea) surrounding the erectile tissue (corpus cavernosum penis). This may eventually cause a painful deformity of the shaft or constriction of the urethra, or both.
Identifier: DOID:8616
Synonyms: fibrous cavernitides; fibrous cavernitis; induratio penis plastica; Penile Fibromatosis; penile induration; Peyronie's fibromatosis
Parent terms: is a penile disease; is a connective tissue disease
